# glutaminyl-tRNAGln biosynthesis via transamidation

Organism: Homo sapiens
Source: Gene Ontology annotations
Aspect: biological process
Evidence codes: IBA biological aspect of ancestor; IDA direct assay; IEA electronic annotation

A tRNA aminoacylation process in which glutaminyl-tRNAGln is formed by a tRNA-dependent two-step pathway. In the first step a non-discriminating glutamyl-tRNAGlx synthetase generates the misacylated L-glutamyl-tRNAGln species, and in the second step it is amidated to the correctly charged L-glutaminyl-tRNAGln by a glutamyl-tRNAGln amidotransferase.

Genes annotated directly (3):
- GATC (glutamyl-tRNA amidotransferase subunit C): involved in, IDA PMID:19805282; IBA; IEA
- QRSL1 (glutaminyl-tRNA amidotransferase subunit QRSL1): involved in, IDA PMID:19805282; IBA; IEA
- GATB (glutamyl-tRNA amidotransferase subunit B): involved in, IDA PMID:19805282; IBA; IEA

Complexes and other annotated entities (1):
- Mitochondrial glutamyl-tRNA(Gln) amidotransferase complex: involved in, IDA PMID:19805282

Identifier: GO:0070681
Parent terms: is a tRNA aminoacylation
